Organism: Rattus norvegicus
Source: Rat Genome Database disease ontology annotations
Evidence codes: IAGP association of genotype and phenotype; ISO sequence orthology

Genes annotated directly (4):
- Edn3 (endothelin 3): ISO from CTD PMID:17516928
- Ednrb (endothelin receptor type B): IAGP PMID:21915282
- Ednrb<sl>: IAGP PMID:21915282
- Sox10 (SRY-box transcription factor 10): ISO PMID:9462749

Disease: Waardenburg Syndrome Type 4
Identifier: DOID:9005027
Synonyms: Hirschsprung disease with pigmentary anomaly; Waardenburg-Hirschsprung disease; Waardenburg-Shah syndrome; WS4
Parent terms: is a pigmentation disease; is a Hirschsprung's disease; is a Waardenburg syndrome
Child terms with annotated genes: Waardenburg syndrome type 4A (1); Waardenburg syndrome type 4B (1); Waardenburg syndrome type 4C (1)
